Gene class: Elevated expression in Myonuclei (cell type) (part 1 of 2)
Species: Homo sapiens
Database: Human Protein Atlas

Genes (986):
- AAMDC: (cell type enhanced, 395.5 nCPM)
- ABCA5: (cell type enhanced, 917.9 nCPM)
- ABCC5 (ATP binding cassette subfamily C member 5): (cell type enhanced, 606.2 nCPM)
- ABCC9: (cell type enhanced, 482.0 nCPM)
- ABHD3: (cell type enhanced, 655.4 nCPM)
- ABLIM2: (cell type enhanced, 668.2 nCPM)
- ABRA: (group enriched, 121.8 nCPM)
- AC009403.2: (cell type enhanced, 5.5 nCPM)
- ACACB: (cell type enhanced, 658.6 nCPM)
- ACAD10: (cell type enhanced, 101.5 nCPM)
- ACHE: (cell type enhanced, 35.2 nCPM)
- ACKR4: (cell type enhanced, 30.2 nCPM)
- ACOT11: (cell type enhanced, 491.3 nCPM)
- ACOT6: (cell type enhanced, 13.6 nCPM)
- ACSF2: (cell type enhanced, 115.7 nCPM)
- ACSS2 (acyl-CoA synthetase short chain family member 2): (cell type enhanced, 359.2 nCPM)
- ACSS3: (cell type enhanced, 270.3 nCPM)
- ACTA1: (cell type enhanced, 1143.9 nCPM)
- ACTN2: (group enriched, 2582.4 nCPM)
- ACTN3: (group enriched, 46.3 nCPM)
- ACTR3B: (cell type enhanced, 130.0 nCPM)
- ACVR1: (cell type enhanced, 202.3 nCPM)
- ACYP2: (cell type enhanced, 1235.5 nCPM)
- ADAM21: (cell type enhanced, 33.2 nCPM)
- ADAMTS19: (cell type enhanced, 171.4 nCPM)
- ADAMTSL4: (cell type enhanced, 85.5 nCPM)
- ADAMTSL5: (cell type enhanced, 18.0 nCPM)
- ADCY2: (cell type enhanced, 1905.9 nCPM)
- ADCY9: (cell type enhanced, 588.6 nCPM)
- ADGRA3: (cell type enhanced, 329.2 nCPM)
- ADPRHL1: (group enriched, 150.6 nCPM)
- ADSS1: (cell type enhanced, 75.1 nCPM)
- AFAP1L1: (cell type enhanced, 57.8 nCPM)
- AGBL1: (cell type enhanced, 2287.5 nCPM)
- AGBL3: (cell type enhanced, 131.4 nCPM)
- AGL: (cell type enhanced, 1199.3 nCPM)
- AKAP6: (cell type enhanced, 1324.5 nCPM)
- AKR1B15: (cell type enhanced, 2.6 nCPM)
- AL354822.1: (cell type enhanced, 6.0 nCPM)
- ALPK2: (group enriched, 373.2 nCPM)
- ALPK3 (alpha kinase 3): (cell type enhanced, 774.4 nCPM)
- AMOT (angiomotin): (cell type enhanced, 83.7 nCPM)
- AMOTL1: (cell type enhanced, 391.0 nCPM)
- AMPD1 (adenosine monophosphate deaminase 1): (cell type enriched, 908.2 nCPM)
- ANAPC1: (cell type enhanced, 152.8 nCPM)
- ANGPT1: (cell type enhanced, 375.5 nCPM)
- ANGPT2: (cell type enhanced, 110.9 nCPM)
- ANK1: (cell type enhanced, 311.2 nCPM)
- ANK2: (cell type enhanced, 1069.4 nCPM)
- ANKH: (cell type enhanced, 485.8 nCPM)
- ANKRD16: (cell type enhanced, 59.9 nCPM)
- ANKRD2: (group enriched, 248.4 nCPM)
- ANKRD23: (group enriched, 472.9 nCPM)
- ANKUB1: (cell type enhanced, 469.7 nCPM)
- ANO5: (group enriched, 1192.1 nCPM)
- ANO6: (cell type enhanced, 612.6 nCPM)
- AOPEP: (cell type enhanced, 1086.7 nCPM)
- AP4S1: (cell type enhanced, 140.6 nCPM)
- APOBEC2: (cell type enhanced, 107.7 nCPM)
- AQP7: (cell type enhanced, 175.3 nCPM)
- ARHGAP10: (cell type enhanced, 546.5 nCPM)
- ARHGAP28: (cell type enhanced, 134.7 nCPM)
- ARHGEF6: (cell type enhanced, 183.8 nCPM)
- ARMH3: (cell type enhanced, 356.6 nCPM)
- ARPP21: (cell type enhanced, 1018.6 nCPM)
- ART1: (group enriched, 90.4 nCPM)
- ART3: (group enriched, 527.5 nCPM)
- ARX: (cell type enhanced, 46.6 nCPM)
- ASAH2B: (cell type enhanced, 24.8 nCPM)
- ASB10: (group enriched, 131.8 nCPM)
- ASB11: (cell type enhanced, 90.1 nCPM)
- ASB14: (cell type enhanced, 213.4 nCPM)
- ASB15: (group enriched, 440.0 nCPM)
- ASB16 (ankyrin repeat and SOCS box containing 16): (cell type enhanced, 61.7 nCPM)
- ASB18: (group enriched, 277.0 nCPM)
- ASB2 (ankyrin repeat and SOCS box containing 2): (cell type enhanced, 3.0 nCPM)
- ASB4 (ankyrin repeat and SOCS box containing 4): (cell type enhanced, 35.0 nCPM)
- ASB5: (cell type enhanced, 1830.2 nCPM)
- ASB8: (cell type enhanced, 144.3 nCPM)
- ASCL5: (cell type enhanced, 1.1 nCPM)
- ASPA: (cell type enhanced, 65.5 nCPM)
- ASPN: (cell type enhanced, 44.5 nCPM)
- ATG14: (cell type enhanced, 187.0 nCPM)
- ATOSA: (cell type enhanced, 723.6 nCPM)
- ATP1A2: (cell type enhanced, 1204.8 nCPM)
- ATP1A4: (cell type enhanced, 31.0 nCPM)
- ATP1B4: (cell type enriched, 241.5 nCPM)
- ATP2A1 (ATPase sarcoplasmic/endoplasmic reticulum Ca2+ transporting 1): (group enriched, 441.7 nCPM)
- ATP2A2: (cell type enhanced, 3843.3 nCPM)
- ATP8A1: (cell type enhanced, 700.5 nCPM)
- ATXN7L2 (ataxin 7 like 2): (cell type enhanced, 21.5 nCPM)
- AWAT1: (cell type enhanced, 2.7 nCPM)
- BCL2L13: (cell type enhanced, 305.3 nCPM)
- BCO2: (cell type enhanced, 147.3 nCPM)
- BDNF: (cell type enhanced, 29.4 nCPM)
- BEST3: (cell type enhanced, 509.6 nCPM)
- BICC1: (cell type enhanced, 935.6 nCPM)
- BICRAL: (cell type enhanced, 359.3 nCPM)
- BIN1 (bridging integrator 1): (cell type enhanced, 181.9 nCPM)
- BIVM-ERCC5: (cell type enhanced, 6.4 nCPM)
- BLTP3A: (cell type enhanced, 120.1 nCPM)
- BMPR1A (bone morphogenetic protein receptor type 1A): (cell type enhanced, 857.0 nCPM)
- BNC2: (cell type enhanced, 514.3 nCPM)
- BTBD1: (cell type enhanced, 221.4 nCPM)
- BTBD18: (cell type enhanced, 17.5 nCPM)
- C10orf71: (cell type enriched, 461.1 nCPM)
- C14orf39: (cell type enhanced, 188.3 nCPM)
- C19orf18: (cell type enhanced, 47.1 nCPM)
- C1orf21: (cell type enhanced, 1766.3 nCPM)
- C1QL3: (cell type enhanced, 7.5 nCPM)
- C3orf49: (cell type enhanced, 32.6 nCPM)
- C4orf36: (cell type enhanced, 42.8 nCPM)
- C4orf54: (cell type enhanced, 53.6 nCPM)
- C7orf33: (cell type enhanced, 3.7 nCPM)
- C8orf44-SGK3: (cell type enhanced, 42.3 nCPM)
- CA3: (group enriched, 590.4 nCPM)
- CACNA1S: (cell type enriched, 437.2 nCPM)
- CACNA2D1 (calcium voltage-gated channel auxiliary subunit alpha2delta 1): (cell type enhanced, 3245.4 nCPM)
- CACNA2D3: (cell type enhanced, 1035.9 nCPM)
- CACNB1: (cell type enhanced, 95.8 nCPM)
- CACNG1: (group enriched, 127.4 nCPM)
- CACNG6: (group enriched, 101.5 nCPM)
- CAMK2A: (cell type enhanced, 148.3 nCPM)
- CAMK2B: (cell type enhanced, 151.5 nCPM)
- CAMK2D: (cell type enhanced, 1130.4 nCPM)
- CAND2: (cell type enhanced, 195.2 nCPM)
- CAP2: (cell type enriched, 2274.8 nCPM)
- CARF: (cell type enhanced, 109.8 nCPM)
- CASQ1: (group enriched, 182.0 nCPM)
- CASQ2: (cell type enhanced, 277.7 nCPM)
- CASTOR2: (cell type enhanced, 108.5 nCPM)
- CASZ1: (cell type enhanced, 333.0 nCPM)
- CAV3: (cell type enhanced, 77.4 nCPM)
- CAVIN4: (group enriched, 172.6 nCPM)
- CC2D2B: (cell type enhanced, 75.0 nCPM)
- CCDC141: (cell type enhanced, 79.2 nCPM)
- CCDC9B: (cell type enhanced, 45.3 nCPM)
- CCR3: (group enriched, 197.4 nCPM)
- CCR9: (cell type enhanced, 8.8 nCPM)
- CD36: (cell type enhanced, 2064.8 nCPM)
- CD38: (cell type enhanced, 93.6 nCPM)
- CD99L2 (CD99 molecule like 2): (cell type enhanced, 144.9 nCPM)
- CDH13: (cell type enhanced, 2264.9 nCPM)
- CDH15: (group enriched, 90.1 nCPM)
- CDIN1: (cell type enhanced, 292.3 nCPM)
- CDK8: (cell type enhanced, 427.0 nCPM)
- CEACAM19: (cell type enhanced, 37.0 nCPM)
- CECR2: (cell type enhanced, 799.8 nCPM)
- CEP128: (cell type enhanced, 419.8 nCPM)
- CEP85 (centrosomal protein 85): (cell type enhanced, 320.5 nCPM)
- CEP85L (centrosomal protein 85L): (cell type enhanced, 731.7 nCPM)
- CES3: (cell type enhanced, 40.0 nCPM)
- CFAP58: (cell type enhanced, 35.8 nCPM)
- CFAP61: (cell type enhanced, 226.9 nCPM)
- CFLAR (CASP8 and FADD like apoptosis regulator): (cell type enhanced, 754.3 nCPM)
- CHAD: (cell type enhanced, 16.3 nCPM)
- CHRNA1: (group enriched, 62.1 nCPM)
- CHRND: (group enriched, 14.7 nCPM)
- CHRNG: (group enriched, 78.7 nCPM)
- CIMIP2B: (cell type enhanced, 33.8 nCPM)
- CIROZ (ciliated left-right organizer protein containing ZP-N domains): (group enriched, 30.7 nCPM)
- CKM: (group enriched, 773.6 nCPM)
- CKMT2: (cell type enhanced, 640.5 nCPM)
- CLASP1: (cell type enhanced, 1039.1 nCPM)
- CLCN1: (group enriched, 280.1 nCPM)
- CLDN14: (cell type enhanced, 17.7 nCPM)
- CLDN20: (cell type enhanced, 24.6 nCPM)
- CLEC3A: (cell type enhanced, 3.6 nCPM)
- CLIP1: (cell type enhanced, 1170.5 nCPM)
- CLTCL1: (cell type enhanced, 629.8 nCPM)
- CMSS1: (cell type enhanced, 2411.2 nCPM)
- CMYA5: (group enriched, 3869.4 nCPM)
- CNTFR: (cell type enhanced, 46.2 nCPM)
- COA1: (cell type enhanced, 487.3 nCPM)
- COL10A1: (cell type enhanced, 100.4 nCPM)
- COL13A1: (cell type enhanced, 29.6 nCPM)
- COL19A1: (cell type enhanced, 186.8 nCPM)
- COL4A3: (cell type enhanced, 560.0 nCPM)
- COL4A4: (cell type enhanced, 249.6 nCPM)
- COL6A6: (cell type enhanced, 37.8 nCPM)
- COLQ: (cell type enhanced, 211.7 nCPM)
- COQ10A: (cell type enhanced, 237.8 nCPM)
- COQ3: (cell type enhanced, 35.3 nCPM)
- COQ6: (cell type enhanced, 62.8 nCPM)
- CORO6 (coronin 6): (cell type enhanced, 117.6 nCPM)
- COX10: (cell type enhanced, 158.5 nCPM)
- CPED1: (group enriched, 2841.2 nCPM)
- CPHXL: (cell type enhanced, 6.9 nCPM)
- CPHXL2: (cell type enhanced, 12.0 nCPM)
- CRYBA1: (cell type enhanced, 3.8 nCPM)
- CSRP3: (group enriched, 238.0 nCPM)
- CTNNA3: (group enriched, 5423.3 nCPM)
- CUTC (cutC copper transporter): (cell type enhanced, 339.8 nCPM)
- CYB5R1: (cell type enhanced, 194.0 nCPM)
- CYP2J2: (cell type enhanced, 95.6 nCPM)
- CYP51A1: (cell type enhanced, 80.3 nCPM)
- DAB2IP: (cell type enhanced, 333.5 nCPM)
- DAG1: (cell type enhanced, 285.5 nCPM)
- DAPK2: (cell type enhanced, 1089.6 nCPM)
- DCAF6: (cell type enhanced, 592.2 nCPM)
- DDI2: (cell type enhanced, 178.9 nCPM)
- DDIT4L: (cell type enhanced, 53.6 nCPM)
- DDO (D-aspartate oxidase): (cell type enhanced, 16.1 nCPM)
- DENND2C: (cell type enhanced, 1580.9 nCPM)
- DENND5B: (cell type enhanced, 456.2 nCPM)
- DEPTOR: (cell type enhanced, 834.3 nCPM)
- DGAT2L6: (cell type enhanced, 8.2 nCPM)
- DGKD: (cell type enhanced, 199.4 nCPM)
- DGLUCY: (cell type enhanced, 353.5 nCPM)
- DHRS7B: (cell type enhanced, 207.3 nCPM)
- DHRS7C (dehydrogenase/reductase 7C): (cell type enhanced, 22.4 nCPM)
- DHX35: (cell type enhanced, 77.0 nCPM)
- DIAPH2: (cell type enhanced, 1100.6 nCPM)
- DMD: (cell type enhanced, 14979.2 nCPM)
- DNAJB5: (cell type enhanced, 17.5 nCPM)
- DNHD1: (cell type enhanced, 150.0 nCPM)
- DNMT3A: (cell type enhanced, 261.5 nCPM)
- DOK5: (cell type enhanced, 175.3 nCPM)
- DOK7 (docking protein 7): (cell type enhanced, 32.8 nCPM)
- DPF3: (cell type enhanced, 957.9 nCPM)
- DRC8: (cell type enhanced, 558.6 nCPM)
- DTNA: (cell type enhanced, 1700.4 nCPM)
- DTWD2: (cell type enhanced, 211.8 nCPM)
- DUS2: (cell type enhanced, 57.2 nCPM)
- DUSP13B: (cell type enhanced, 140.7 nCPM)
- DUSP26: (cell type enhanced, 53.6 nCPM)
- DUSP29: (cell type enriched, 1.1 nCPM)
- DUXB: (cell type enhanced, 5.6 nCPM)
- E2F8: (cell type enhanced, 47.7 nCPM)
- ECPAS (Ecm29 proteasome adaptor and scaffold): (cell type enhanced, 505.5 nCPM)
- EDA2R: (cell type enhanced, 10.6 nCPM)
- EEF1A2 (eukaryotic translation elongation factor 1 alpha 2): (cell type enhanced, 71.1 nCPM)
- EEF1AKMT1: (cell type enhanced, 95.9 nCPM)
- EEPD1: (cell type enhanced, 319.4 nCPM)
- EHBP1L1: (cell type enhanced, 211.0 nCPM)
- EIF2B3: (cell type enhanced, 444.9 nCPM)
- EIF3CL: (cell type enhanced, 4.1 nCPM)
- EIF4E2: (cell type enhanced, 253.4 nCPM)
- EMC10: (cell type enriched, 3291.4 nCPM)
- EN1: (cell type enhanced, 9.6 nCPM)
- ENAM: (cell type enhanced, 2.9 nCPM)
- ENGASE: (cell type enhanced, 68.4 nCPM)
- ENO3 (enolase 3): (cell type enhanced, 163.8 nCPM)
- ENPP5: (cell type enhanced, 73.6 nCPM)
- ENSG00000144785: (cell type enhanced, 32.8 nCPM)
- ENSG00000203546: (cell type enhanced, 39.8 nCPM)
- ENSG00000206549: (cell type enriched, 25.6 nCPM)
- ENSG00000251569: (cell type enhanced, 5.4 nCPM)
- ENSG00000256591: (cell type enhanced, 142.3 nCPM)
- ENSG00000258311: (cell type enhanced, 3.2 nCPM)
- ENSG00000266202: (cell type enhanced, 16.3 nCPM)
- ENSG00000266953: (cell type enhanced, 2.0 nCPM)
- ENSG00000267360: (cell type enhanced, 34.5 nCPM)
- ENSG00000268163: (cell type enhanced, 139.3 nCPM)
- ENSG00000268533: (cell type enhanced, 21.9 nCPM)
- ENSG00000268790: (cell type enhanced, 2.5 nCPM)
- ENSG00000269026: (cell type enhanced, 38.6 nCPM)
- ENSG00000270249: (cell type enhanced, 7.1 nCPM)
- ENSG00000271810: (cell type enhanced, 4.6 nCPM)
- ENSG00000273217: (cell type enhanced, 5.6 nCPM)
- ENSG00000276302: (cell type enhanced, 3.0 nCPM)
- ENSG00000280778: (cell type enhanced, 1.2 nCPM)
- ENSG00000282218: (cell type enhanced, 28.8 nCPM)
- ENSG00000282278: (cell type enhanced, 285.4 nCPM)
- ENSG00000284057: (cell type enhanced, 16.9 nCPM)
- ENSG00000284776: (cell type enhanced, 3.6 nCPM)
- ENSG00000285130: (cell type enhanced, 49.3 nCPM)
- ENSG00000285655: (cell type enhanced, 5.0 nCPM)
- ENSG00000286143: (cell type enhanced, 8.6 nCPM)
- ENSG00000286221: (cell type enhanced, 12.1 nCPM)
- ENSG00000286235: (cell type enhanced, 1.8 nCPM)
- ENTREP1: (cell type enhanced, 354.0 nCPM)
- EPM2A: (cell type enhanced, 294.0 nCPM)
- EPS15L1: (cell type enhanced, 253.0 nCPM)
- ERCC6L (ERCC excision repair 6 like DNA helicase): (cell type enhanced, 14.0 nCPM)
- ERCC8: (cell type enhanced, 144.1 nCPM)
- ESCO1: (cell type enhanced, 233.4 nCPM)
- ESR2: (cell type enhanced, 183.5 nCPM)
- ESRRB: (group enriched, 261.2 nCPM)
- ETFDH (electron transfer flavoprotein dehydrogenase): (cell type enhanced, 241.3 nCPM)
- EXOC6: (cell type enhanced, 1054.9 nCPM)
- EXOG: (cell type enhanced, 112.7 nCPM)
- EYA4: (cell type enhanced, 1095.3 nCPM)
- FAM13C: (cell type enhanced, 149.6 nCPM)
- FAM184B: (cell type enhanced, 109.5 nCPM)
- FAM185A: (cell type enhanced, 108.7 nCPM)
- FAM219A: (cell type enhanced, 101.3 nCPM)
- FAM227B: (cell type enhanced, 192.3 nCPM)
- FAM47E-STBD1: (cell type enhanced, 16.9 nCPM)
- FANCC: (cell type enhanced, 298.9 nCPM)
- FASTKD1: (cell type enhanced, 172.0 nCPM)
- FBP2 (fructose-bisphosphatase 2): (cell type enhanced, 87.7 nCPM)
- FBXL17: (cell type enhanced, 1151.1 nCPM)
- FBXO32: (cell type enhanced, 1465.6 nCPM)
- FBXO34 (F-box protein 34): (cell type enhanced, 588.2 nCPM)
- FBXO40: (group enriched, 492.0 nCPM)
- FEZ2: (cell type enhanced, 416.9 nCPM)
- FGF13: (cell type enhanced, 946.4 nCPM)
- FGF6: (cell type enriched, 34.3 nCPM)
- FGGY: (cell type enhanced, 526.5 nCPM)
- FHIP1A: (cell type enhanced, 1072.0 nCPM)
- FHL1: (cell type enhanced, 1299.3 nCPM)
- FHL3: (cell type enhanced, 379.1 nCPM)
- FHOD1: (cell type enhanced, 69.9 nCPM)
- FHOD3: (cell type enhanced, 595.4 nCPM)
- FILIP1: (cell type enhanced, 1223.6 nCPM)
- FILIP1L: (cell type enhanced, 5255.7 nCPM)
- FKTN: (cell type enhanced, 125.4 nCPM)
- FLNC: (group enriched, 137.4 nCPM)
- FLRT1: (cell type enhanced, 70.2 nCPM)
- FLRT2: (cell type enhanced, 852.8 nCPM)
- FMNL2: (cell type enhanced, 904.3 nCPM)
- FNDC5: (cell type enhanced, 36.8 nCPM)
- FOXP2: (cell type enhanced, 1201.1 nCPM)
- FPGT-TNNI3K: (cell type enhanced, 2.0 nCPM)
- FREM2: (cell type enhanced, 166.3 nCPM)
- FREM3: (cell type enhanced, 18.2 nCPM)
- FSD2: (cell type enriched, 801.1 nCPM)
- FTCDNL1 (formiminotransferase cyclodeaminase N-terminal like): (cell type enhanced, 144.8 nCPM)
- FYCO1: (cell type enhanced, 226.1 nCPM)
- G3BP2: (cell type enhanced, 795.9 nCPM)
- GABPB2: (cell type enhanced, 232.0 nCPM)
- GADL1: (cell type enriched, 151.9 nCPM)
- GANC (glucosidase alpha, neutral C): (cell type enhanced, 200.2 nCPM)
- GAS2: (cell type enhanced, 744.7 nCPM)
- GBE1 (1,4-alpha-glucan branching enzyme 1): (cell type enhanced, 1502.9 nCPM)
- GBF1: (cell type enhanced, 550.8 nCPM)
- GBP7: (cell type enhanced, 5.1 nCPM)
- GBX1: (group enriched, 289.8 nCPM)
- GCFC2: (cell type enhanced, 474.2 nCPM)
- GCNA: (cell type enhanced, 50.0 nCPM)
- GDNF: (cell type enhanced, 9.3 nCPM)
- GEMIN7: (cell type enhanced, 1.4 nCPM)
- GHR: (group enriched, 1159.6 nCPM)
- GIN1: (cell type enhanced, 42.9 nCPM)
- GLIPR1L1: (cell type enhanced, 67.0 nCPM)
- GLRA1: (cell type enhanced, 21.4 nCPM)
- GMPR: (cell type enhanced, 294.5 nCPM)
- GPA33: (cell type enhanced, 87.3 nCPM)
- GPAT3: (cell type enhanced, 260.9 nCPM)
- GPATCH8: (cell type enhanced, 1703.1 nCPM)
- GPD1: (cell type enhanced, 60.6 nCPM)
- GPD1L: (cell type enhanced, 234.4 nCPM)
- GPLD1 (glycosylphosphatidylinositol specific phospholipase D1): (cell type enhanced, 62.8 nCPM)
- GPR157: (cell type enhanced, 114.4 nCPM)
- GREB1L: (cell type enhanced, 845.7 nCPM)
- GRIP2: (cell type enhanced, 231.0 nCPM)
- GTF2H2: (cell type enhanced, 14.7 nCPM)
- GTF2IRD1: (cell type enhanced, 690.1 nCPM)
- GTF2IRD2B: (cell type enhanced, 150.4 nCPM)
- GYS1: (cell type enhanced, 323.3 nCPM)
- H6PD: (cell type enhanced, 140.0 nCPM)
- HACD1: (cell type enhanced, 207.3 nCPM)
- HDAC4: (cell type enhanced, 1091.2 nCPM)
- HDDC2: (cell type enhanced, 265.6 nCPM)
- HECTD1: (cell type enhanced, 685.6 nCPM)
- HECTD2: (cell type enhanced, 293.6 nCPM)
- HERC1: (cell type enhanced, 906.0 nCPM)
- HFM1: (cell type enhanced, 122.9 nCPM)
- HHATL: (cell type enhanced, 32.1 nCPM)
- HIPK4: (cell type enhanced, 26.5 nCPM)
- HMG20A: (cell type enhanced, 198.7 nCPM)
- HOMER2: (cell type enhanced, 261.4 nCPM)
- HRC: (cell type enhanced, 74.9 nCPM)
- HS3ST5: (cell type enhanced, 351.0 nCPM)
- HSDL2: (cell type enhanced, 435.0 nCPM)
- HSF2: (cell type enhanced, 102.2 nCPM)
- HSF4: (cell type enhanced, 44.9 nCPM)
- HSPB7: (cell type enhanced, 231.9 nCPM)
- HSPBAP1 (HSPB1 associated protein 1): (cell type enhanced, 151.2 nCPM)
- HTR2B: (cell type enhanced, 38.8 nCPM)
- HYAL4: (cell type enhanced, 97.5 nCPM)
- ICE2: (cell type enhanced, 266.3 nCPM)
- IDI2: (group enriched, 136.0 nCPM)
- IGDCC4: (cell type enhanced, 27.0 nCPM)
- IGFN1 (immunoglobulin like and fibronectin type III domain containing 1): (cell type enhanced, 81.7 nCPM)
- IHO1: (cell type enhanced, 81.6 nCPM)
- IL12RB2: (cell type enhanced, 141.7 nCPM)
- IL17D: (cell type enhanced, 84.8 nCPM)
- IL31RA: (cell type enhanced, 15.5 nCPM)
- IL5: (cell type enhanced, 7.0 nCPM)
- INPP5B: (cell type enhanced, 145.7 nCPM)
- INSL6: (cell type enhanced, 82.7 nCPM)
- INTS4: (cell type enhanced, 146.3 nCPM)
- IP6K3: (group enriched, 112.6 nCPM)
- IQCH: (cell type enhanced, 169.5 nCPM)
- ITGAD: (cell type enhanced, 22.5 nCPM)
- ITGB1BP2: (cell type enhanced, 4.6 nCPM)
- ITGB6: (cell type enhanced, 187.5 nCPM)
- ITIH4: (cell type enhanced, 21.4 nCPM)
- ITIH6: (cell type enriched, 387.9 nCPM)
- JAK2: (cell type enhanced, 421.3 nCPM)
- JPH1: (cell type enhanced, 681.0 nCPM)
- JPH2: (cell type enhanced, 387.4 nCPM)
- KANSL3: (cell type enhanced, 182.1 nCPM)
- KBTBD12: (cell type enhanced, 396.4 nCPM)
- KBTBD13: (cell type enhanced, 13.9 nCPM)
- KCNA7: (cell type enhanced, 22.0 nCPM)
- KCND3: (cell type enhanced, 272.5 nCPM)
- KCNJ12: (cell type enhanced, 15.3 nCPM)
- KCNJ2: (cell type enhanced, 73.5 nCPM)
- KCNMA1: (cell type enhanced, 1079.6 nCPM)
- KCNN2: (cell type enhanced, 107.1 nCPM)
- KCNQ4 (potassium voltage-gated channel subfamily Q member 4): (cell type enhanced, 30.9 nCPM)
- KCNQ5: (cell type enhanced, 2577.1 nCPM)
- KCNS3: (cell type enhanced, 160.7 nCPM)
- KCNT1: (cell type enhanced, 22.6 nCPM)
- KCTD8: (cell type enhanced, 282.1 nCPM)
- KDM5D: (cell type enhanced, 83.6 nCPM)
- KIAA1217: (cell type enhanced, 3977.9 nCPM)
- KIF13A (kinesin family member 13A): (cell type enhanced, 776.7 nCPM)
- KIF1B: (cell type enhanced, 1337.6 nCPM)
- KLF12: (cell type enhanced, 815.7 nCPM)
- KLHDC1: (cell type enhanced, 205.6 nCPM)
- KLHL24: (cell type enhanced, 622.1 nCPM)
- KLHL30: (group enriched, 29.5 nCPM)
- KLHL31: (group enriched, 488.1 nCPM)
- KLHL33: (cell type enriched, 72.3 nCPM)
- KLHL34: (cell type enhanced, 8.8 nCPM)
- KLHL38: (group enriched, 25.9 nCPM)
- KLRG1 (killer cell lectin like receptor G1): (cell type enhanced, 56.6 nCPM)
- KPNA6: (cell type enhanced, 171.2 nCPM)
- KRABD2: (cell type enhanced, 23.3 nCPM)
- KY: (cell type enhanced, 31.0 nCPM)
- LARP4: (cell type enhanced, 348.8 nCPM)
- LATS1: (cell type enhanced, 218.6 nCPM)
- LDAF1: (cell type enhanced, 26.8 nCPM)
- LDB3: (group enriched, 924.1 nCPM)
- LGI1: (cell type enhanced, 49.6 nCPM)
- LGR5: (group enriched, 500.8 nCPM)
- LIMCH1: (cell type enhanced, 1085.8 nCPM)
- LIN52: (cell type enhanced, 213.1 nCPM)
- LINGO4: (cell type enhanced, 3.6 nCPM)
- LMAN2L: (cell type enhanced, 78.6 nCPM)
- LMCD1 (LIM and cysteine rich domains 1): (cell type enhanced, 488.6 nCPM)
- LMO1: (cell type enhanced, 26.5 nCPM)
- LMOD2: (group enriched, 448.3 nCPM)
- LMOD3: (group enriched, 241.8 nCPM)
- LNPK: (cell type enhanced, 221.0 nCPM)
- LPCAT3: (cell type enhanced, 255.5 nCPM)
- LRIG2: (cell type enhanced, 164.2 nCPM)
- LRRC14B: (group enriched, 14.7 nCPM)
- LRRC2: (cell type enhanced, 769.5 nCPM)
- LRRC20: (cell type enhanced, 111.8 nCPM)
- LRRC30 (leucine rich repeat containing 30): (cell type enriched, 1.7 nCPM)
- LRRC38: (group enriched, 117.0 nCPM)
- LRRC39: (cell type enhanced, 784.4 nCPM)
- LRRC66: (cell type enhanced, 61.5 nCPM)
- LRTM1: (cell type enhanced, 61.0 nCPM)
- LYG1: (cell type enhanced, 20.9 nCPM)
- LYG2: (cell type enhanced, 16.5 nCPM)
- MACROD1 (mono-ADP ribosylhydrolase 1): (cell type enhanced, 327.8 nCPM)
- MAFA: (cell type enhanced, 13.2 nCPM)
- MALT1: (cell type enhanced, 283.0 nCPM)
- MAMSTR: (cell type enhanced, 271.4 nCPM)
- MANSC4: (cell type enhanced, 6.6 nCPM)
- MAOB: (cell type enhanced, 481.1 nCPM)
- MAP2K6: (cell type enhanced, 557.8 nCPM)
- MAP3K20: (cell type enhanced, 1066.6 nCPM)
- MAP4: (cell type enhanced, 2090.4 nCPM)
- MAP4K3: (cell type enhanced, 1183.4 nCPM)
- MAPK12 (mitogen-activated protein kinase 12): (cell type enhanced, 25.4 nCPM)
- MAPRE2: (cell type enhanced, 445.8 nCPM)
- MARCOL: (cell type enhanced, 3.8 nCPM)
- MASP2: (cell type enhanced, 72.1 nCPM)
- MAST2 (microtubule associated serine/threonine kinase 2): (cell type enhanced, 930.1 nCPM)
- MATR3: (cell type enhanced, 22.7 nCPM)
- MAU2: (cell type enhanced, 189.5 nCPM)
- MB: (group enriched, 613.9 nCPM)
- MBNL1: (cell type enhanced, 4764.8 nCPM)
- MBTPS2: (cell type enhanced, 78.6 nCPM)
- MCEE: (cell type enhanced, 164.2 nCPM)
- MCMDC2: (cell type enhanced, 42.8 nCPM)
- MCU: (cell type enhanced, 1130.9 nCPM)
- MED13: (cell type enhanced, 700.0 nCPM)
- MED14: (cell type enhanced, 212.1 nCPM)
- MEF2C: (cell type enhanced, 3220.5 nCPM)
- METAP1D: (cell type enhanced, 108.4 nCPM)
- METTL21C: (cell type enhanced, 6.8 nCPM)
- MFSD11: (cell type enhanced, 273.5 nCPM)
- MIA2: (cell type enhanced, 435.9 nCPM)
- MIB1: (cell type enhanced, 980.3 nCPM)
- MICAL3 (microtubule associated monooxygenase, calponin and LIM domain containing 3): (cell type enhanced, 337.3 nCPM)
- MICU1: (cell type enhanced, 860.0 nCPM)
- MITF: (cell type enhanced, 576.9 nCPM)
- MKRN2OS: (cell type enhanced, 61.0 nCPM)
- MLIP: (group enriched, 3506.9 nCPM)
- MLXIPL: (cell type enhanced, 120.2 nCPM)
- MLYCD: (cell type enhanced, 29.5 nCPM)
- MMP21: (cell type enhanced, 10.3 nCPM)
